intracellular monoatomic cation homeostasis
Homo sapiens, Gene Ontology annotations

A homeostatic process involved in the maintenance of a steady state level of monoatomic cations within a cell. Monatomic cations (also called simple cations) are cations consisting of exactly one atom.

Identifier: GO:0030003
Synonyms: cellular monoatomic cation homeostasis
Parent terms: is a intracellular monoatomic ion homeostasis; is a monoatomic cation homeostasis
Child terms with annotated genes: intracellular calcium ion homeostasis (177); intracellular copper ion homeostasis (14); intracellular iron ion homeostasis (75); intracellular zinc ion homeostasis (34); intracellular sodium ion homeostasis (28); intracellular magnesium ion homeostasis (3); intracellular potassium ion homeostasis (23); intracellular manganese ion homeostasis (5); regulation of intracellular pH (91)
Aspect: biological process
Further genes annotated only to more specific terms: 392
Evidence codes: IBA biological aspect of ancestor; IDA direct assay; IEA electronic annotation; IMP mutant phenotype; NAS non-traceable author statement; TAS traceable author statement

Genes annotated directly (8):
- ATP13A2 (ATPase cation transporting 13A2): involved in, TAS PMID:25548531
- CLDN16 (claudin 16): involved in, TAS PMID:10390358
- CNNM4 (cyclin and CBS domain divalent metal cation transport mediator 4): involved in, IDA PMID:15840172
- COX11 (cytochrome c oxidase copper chaperone COX11): involved in, IDA PMID:15840172
- MINPP1 (multiple inositol-polyphosphate phosphatase 1): acts upstream of, IMP PMID:33257696
- MT3 (metallothionein 3): involved in, NAS PMID:12383939; TAS PMID:21818286
- SLC4A11 (solute carrier family 4 member 11): involved in, IDA PMID:15525507
- TESMIN (testis expressed metallothionein like protein): involved in, NAS PMID:10191092

Genes annotated directly: involved in, IEA (4):
ATP1A2, ATP1A4, CLN3, FXN

Genes annotated directly: involved in, IBA (7):
- SLC39A8 (solute carrier family 39 member 8)
- SLC39A12 (solute carrier family 39 member 12)
- SLC39A14 (solute carrier family 39 member 14)
- SLC39A6 (solute carrier family 39 member 6)
- SLC39A10 (solute carrier family 39 member 10)
- SLC39A4 (solute carrier family 39 member 4)
- SLC39A5 (solute carrier family 39 member 5)
